microRNA set: NONHSAG031423
Species: Homo sapiens
Database: miEAA, NPInter mature

microRNAs (9):
- hsa-miR-6893-3p
- hsa-miR-181b-3p
- hsa-miR-370-3p
- hsa-miR-146a-3p
- hsa-miR-582-3p
- hsa-miR-146b-5p
- hsa-miR-1298-5p
- hsa-miR-491-3p
- hsa-miR-7153-5p
